PMC12103066-FEBS-292-2688-s001.pdf-50-ENSG00000101412_E2F1
Homo sapiens, Harmonizome dataset Rummagene Transcription Factor Associations 2026

Study: PMC12103066
Set type: transcription factor
Association: gene-transcription factor associations from automated text-mining of biomedical literature
Measurement: association by text-mining

Genes (30):
GALNT7, SLC6A9, F2R, TDRKH, TGFBR2, ABHD14A, C1orf226, SYTL4, ZNF16, TNRC6C, ZC3H11A, GSDME, RELL1, GPR17, BIRC2, ARHGAP30, IKBKG, DAB2, GDPD5, FCHO2, COPS7A, PAN3, LSR, MROH1, ANP32A,
DENND1B, PDCD2L, FNBP1, PACC1, CYFIP2
